Organism: Xenopus tropicalis
Source: Gene Ontology annotations
Aspect: cellular component
Evidence codes: IBA biological aspect of ancestor; IEA electronic annotation

Genes annotated directly (2):
- col14a1 (collagen, type XIV, alpha 1): is active in, IBA
- col12a1 (collagen, type XII, alpha 1): located in, IEA

Further genes annotated to more specific terms (13):
- col1a1 (collagen, type I, alpha 1)
- col1a2 (collagen type I alpha 2)
- col3a1 (collagen, type III, alpha 1 (Ehlers-Danlos syndrome type IV, autosomal dominant))
- col5a2 (collagen, type V, alpha 2)
- col9a1 (collagen, type IX, alpha 1)
- col9a2 (collagen, type IX, alpha 2)
- col9a3 (collagen, type IX, alpha 3)
- fbn1 (fibrillin 1)
- fbn2 (fibrillin 2 (congenital contractural arachnodactyly))
- fbn3 (fibrillin 3)
- mfap2 (microfibril associated protein 2)
- mfap5 (microfibril associated protein 5)
- thsd4 (thrombospondin type 1 domain containing 4)

GO term: interstitial matrix
A type of extracellular matrix found in interstitial connective tissue, characterized by the presence of fibronectins, proteoglycans, and types I, III, V, VI, VII and XII collagens.
Identifier: GO:0005614
Parent terms: is a extracellular matrix
Child terms with annotated genes: solid phase of interstitial matrix (13)
